germ tube formation: delayed
Candida albicans SC5314, Candida Genome Database phenotype annotations

Formation of an elongated evagination that develops from a yeast-form cell and continues growth to become a hyphal cell. The initiation of germ tube growth is referred to as the yeast-to-hyphal transition.

Genes whose perturbation gives this phenotype (13):
- CHS2 (chitin synthase I): null, homozygous diploid, classical genetics PMID:8016141
- ALS1 (adhesin factor ALS1): null, homozygous diploid, classical genetics PMID:35646731
- CPH1 (homeodomain family transcription factor): null, homozygous diploid, classical genetics PMID:18467082
- NIK1 (Nik1p): null, homozygous diploid, classical genetics PMID:11270409
- VPS11 (tethering complex subunit): null, homozygous diploid, classical genetics, solid serum-containing medium PMID:16215175; reduction of function, heterozygous diploid, classical genetics, solid serum-containing medium PMID:16215175; null, homozygous diploid, classical genetics, liquid serum-containing medium, germ tube formation is also decreased PMID:12796286
- HDA1 (histone deacetylase): null, homozygous diploid, classical genetics PMID:20730094
- ATC1 (alpha,alpha-trehalase): null, homozygous diploid, classical genetics PMID:17464051
- NTH1 (alpha,alpha-trehalase NTH1): null, homozygous diploid, classical genetics, serum- or GlcNAc-containing media PMID:9421900
- GAT1 (Gat1p): null, homozygous diploid, classical genetics, Lee's or M199 media, slight delay PMID:14617156
- RAD6 (E2 ubiquitin-conjugating protein): overexpression, heterozygous diploid, classical genetics, serum-containing medium PMID:10712706
- PPZ1 (salt homeostasis regulator): null, homozygous diploid, classical genetics, decreased rate of germ tube formation in 90% sheep serum; catches up with wild-type after ~90 minute PMID:22343349
- CCT8 (chaperonin-containing T-complex subunit): overexpression, heterozygous diploid, classical genetics, GlcNAc-containing liquid medium or serum-containing solid me PMID:9846730
- TPK1 (cAMP-dependent protein kinase catalytic subunit TPK1): null, homozygous diploid, classical genetics PMID:16823887
